Organism: Mus musculus
Source: miEAA, NPInter precursor

microRNAs (1):
- mmu-mir-212

microRNA set: Nhlrc4
